Organism: Danio rerio
Source: Gene Ontology annotations
Aspect: biological process
Evidence codes: IBA biological aspect of ancestor

Genes annotated directly (1):
- samsn1b (SAM domain, SH3 domain and nuclear localisation signals 1b): involved in, IBA

Further genes annotated to more specific terms (1):
- tyrobp (transmembrane immune signaling adaptor TYROBP)

GO term: negative regulation of B cell activation
Any process that stops, prevents, or reduces the frequency, rate or extent of B cell activation.
Identifier: GO:0050869
Synonyms: down regulation of B cell activation; down-regulation of B cell activation; downregulation of B cell activation; negative regulation of B lymphocyte activation; negative regulation of B-cell activation; negative regulation of B-lymphocyte activation
Parent terms: is a regulation of B cell activation; is a negative regulation of lymphocyte activation
Regulates: negatively regulates B cell activation
Child terms with annotated genes: negative regulation of B cell proliferation (1)
